Organism: Rattus norvegicus
Source: Rat Genome Database disease ontology annotations
Evidence codes: ISO sequence orthology

Genes annotated directly (1):
- Bola3 (bolA family member 3): ISO from OMIM; ISO from ClinVar PMID:21944046

Disease: multiple mitochondrial dysfunctions syndrome 2
A multiple mitochondrial dysfunctions syndrome that is characterized by increased serum glycine and lactate, developmental regression in infancy, an encephalopathic disease course with seizures, spasticity, loss of head control, and abnormal movement, and has material basis in autosomal recessive inheritance of homozygous mutation in the bolA family member 3 gene on chromosome 2p13.
Identifier: DOID:0080134
Synonyms: BOLA3 deficiency; MMDS2; multiple mitochondrial dysfunctions syndrome 2 with hyperglycinemia
Parent terms: is a autosomal recessive disease; is a multiple mitochondrial dysfunctions syndrome; is a glycine encephalopathy
